Compounds and their targets, DGIdb
Organism: Homo sapiens
Each line gives the genes, then the name.

MAS1 (agonist; GuideToPharmacology) -> AR234958
MAS1 (inhibitor; GuideToPharmacology) -> AR244555
MAS1 (inhibitor; GuideToPharmacology) -> AR291903
MAS1 (inhibitor; GuideToPharmacology) -> AR305352
MASP2 (inhibitor; ChEMBL, TTD) -> NARSOPLIMAB
MAT2A (TTD) -> AG-270
MBD4 (CIViC); HAVCR2 (CIViC) -> PD1 INHIBITOR
MBNL1 (DTC) -> AZELAIC ACID
MBNL1 (DTC); EHMT2 (DTC) -> NOR-BINALTORPHIMINE DIHYDROCHLORIDE
MBNL1 (DTC); KMT2A (DTC); MEN1 (DTC) -> TCMDC-123591
MBOAT4 (TTD) -> PMID25470667-Compound-GO-CoA-Tat
MBP (TTD) -> BHT-3009
MBP (TTD) -> TIPLIMOTIDE
MBP (TdgClinicalTrial) -> ATX-MS-1467
MBTPS1 (inhibitor; GuideToPharmacology) -> COMPOUND 7B [PMID: 17583500]
MC1R (TTD); MC4R (TTD) -> AP-1030
MC1R (TdgClinicalTrial); MC4R (TdgClinicalTrial) -> AP1030
MC1R (agonist; ChEMBL) -> AFAMELANOTIDE ACETATE
MC1R (agonist; ChEMBL) -> DERSIMELAGON
MC1R (agonist; ChEMBL); MC3R (agonist; ChEMBL) -> MODIMELANOTIDE
MC1R (agonist; GuideToPharmacology) -> MS05
MC1R (agonist; GuideToPharmacology); MC3R (inhibitor; GuideToPharmacology); MC4R (inhibitor; GuideToPharmacology) -> HS014
MC2R (agonist; ChEMBL) -> SERACTIDE ACETATE
MC2R (agonist; ChEMBL, GuideToPharmacology) -> CORTICOTROPIN-ZINC HYDROXIDE
MC2R (agonist; ChEMBL, GuideToPharmacology, TEND, TTD, TdgClinicalTrial) -> COSYNTROPIN
MC2R (agonist; GuideToPharmacology) -> [125I]ACTH-(1-24)
MC2R (agonist; GuideToPharmacology); CRHR2 (agonist; GuideToPharmacology); CRHR1 (agonist; GuideToPharmacology) -> CORTICOTROPHIN-RELEASING HORMONE
MC2R (inhibitor; GuideToPharmacology) -> ACTH-(11-24)
MC2R (inhibitor; GuideToPharmacology); MC1R (inhibitor; GuideToPharmacology) -> ASIP [90-132 (L89Y)]
MC3R (TTD); MC4R (TTD) -> Melanotetan II
MC3R (agonist; GuideToPharmacology) -> [D-TRP8]γ-MSH
MC3R (agonist; GuideToPharmacology) -> γ-MSH
MC3R (agonist; GuideToPharmacology) -> AP1189
MC3R (inhibitor; GuideToPharmacology) -> PG-106
MC4R (TTD) -> Ro-27-3225
MC4R (TTD) -> MC-4 agonist
MC4R (TTD) -> IDDBCP-150101
MC4R (TTD) -> PF-446687
MC4R (TTD); CALCR (agonist; GuideToPharmacology) -> AMLINTIDE
MC4R (agonist; ChEMBL) -> BREMELANOTIDE ACETATE
